microRNA set: CTC-471J1.2
Species: Homo sapiens
Database: miEAA, NPInter mature

microRNAs (1):
- hsa-miR-106a-3p
